GO term: auxin transmembrane transporter activity
Species: Arabidopsis thaliana
Database: Gene Ontology annotations
Description: Enables the transfer of auxins from one side of a membrane to the other. Auxins are plant hormones that regulate aspects of plant growth.
Identifier: GO:0080161
Parent terms: is a transmembrane transporter activity
Child terms with annotated genes: auxin influx transmembrane transporter activity (6); auxin efflux transmembrane transporter activity (27)
Aspect: molecular function
Evidence codes: IDA direct assay

Genes annotated directly (1):
- PIN5 (Auxin efflux carrier family protein): enables, IDA PMID:19506555

Further genes annotated to more specific terms (29):
- PIN6 (Auxin efflux carrier family protein)
- ABCB6 (P-glycoprotein 6)
- EIR1 (Auxin efflux carrier family protein)
- ABCB20 (P-glycoprotein 20)
- PIN7 (Auxin efflux carrier family protein)
- ABCB13 (P-glycoprotein 13)
- AT5G65980 (Auxin efflux carrier family protein)
- ABCB12 (P-glycoprotein 12)
- ABCB7 (P-glycoprotein 7)
- ABCB3 (P-glycoprotein 3)
- ABCB11 (P-glycoprotein 11)
- LAX1 (uncharacterized protein)
- ABCB9 (P-glycoprotein 9)
- PEN3
- ABCB1 (ATP binding cassette subfamily B1)
- ABCG37 (pleiotropic drug resistance 9)
- ABCB21 (P-glycoprotein 21)
- ABCB4 (ATP binding cassette subfamily B4)
- PIN3 (Auxin efflux carrier family protein)
- AT1G71090 (Auxin efflux carrier family protein)
- AT5G01990 (Auxin efflux carrier family protein)
- AUX1 (Transmembrane amino acid transporter family protein)
- PIN4 (Auxin efflux carrier family protein)
- PIN1 (Auxin efflux carrier family protein)
- LAX3 (uncharacterized protein)
- PIN8 (Auxin efflux carrier family protein)
- AT2G17500 (Auxin efflux carrier family protein)
- ABCB5 (P-glycoprotein 5)
- ABCB19 (ATP binding cassette subfamily B19)
